Human rhinovirus A60 2A
Homo sapiens, Enrichr library Virus-Host PPI P-HIPSTer 2020

Set type: human proteins that interact, or are predicted to interact, with a virus or viral protein
Resource: http://phipster.org/

Genes (12):
ARHGEF4, GRB2, SFN, SRC, STAT1, STAT3, YWHAB, YWHAE, YWHAG, YWHAH, YWHAQ, YWHAZ
